GO term: positive regulation of reciprocal meiotic recombination
Species: Bos taurus
Database: Gene Ontology annotations
Description: Any process that increases the frequency, rate or extent of recombination during meiosis. Reciprocal meiotic recombination is the cell cycle process in which double strand breaks are formed and repaired through a double Holliday junction intermediate.
Identifier: GO:0010845
Parent terms: is a regulation of reciprocal meiotic recombination; is a positive regulation of meiotic nuclear division; is a positive regulation of DNA recombination
Regulates: positively regulates reciprocal meiotic recombination
Aspect: biological process
Evidence codes: IBA biological aspect of ancestor; IEA electronic annotation

Genes annotated directly (4):
- RAD51AP1 (RAD51 associated protein 1): involved in, IEA
- A0AAA9SSU7: involved in, IEA
- G3X834: involved in, IBA; IEA
- PRDM9 (PR domain containing 9): involved in, IEA
